sulfur compound binding
Homo sapiens, Harmonizome dataset GO Molecular Function Annotations 2015

Interacting selectively and non-covalently with a sulfur compound. (Gene Ontology, GO_1901681)

Link: http://amigo.geneontology.org/amigo/term/GO:1901681
Set type: molecular function

Genes (206):
LIPH, FGFRL1, PRELP, COL5A1, FGFBP3, HACL1, FBLN7, SOD3, LXN, PAFAH1B1, PTCH1, ECI2, SOST, MCCC1, TGFBR3, CRISPLD2, LTF, SERPINC1, ACBD6, ADAMTS1, GSTM1, ADGRE2, SEMA5A, MPIG6B, SOAT1,
ACBD5, CLEC3B, THBS2, GPNMB, COL25A1, PC, GSS, RPL29, LIPI, ABI3BP, PRG2, LIPC, ADAMTS3, CHST12, PTN, GREM2, GPC4, COL13A1, BMP7, GPC5, ENPP1, BMP4, F11, ACBD7, SERPINE2,
DHTKD1, COL5A3, CCL8, LPL, ANOS1, PCOLCE2, KNG1, GSTP1, BSPH1, GAL3ST3, THBS1, MDK, PCCA, GPX1, ACBD4, SELP, THBS3, NAV2, TNXB, LAMC2, HRG, FGF7, CCL23, FGFR4, APP,
PDCD5, SCP2, SMOC2, CCN1, DPYSL3, ALDH6A1, FGFBP1, FST, GPC1, SLC6A6, ADAMTSL5, FGFR2, CXCL6, FGF10, AGRN, AZU1, FN1, RSPO1, NDNF, HADHA, RPL22, TENM1, APOH, LANCL1, GSTM3,
GPC2, GSTM4, POSTN, DBI, PCSK6, GPC6, PTPRF, HACL2, APOE, FGF2, THBS4, CEP104, ELANE, GPC3, HSD17B12, SERPIND1, HPSE2, ACACB, RYR2, TPK1, PGF, CCN3, PF4, NRP1, SAA1,
HMGCL, CCL2, AOC1, CXCL10, CXCL11, VTN, SFRP1, GSTM2, LRPAP1, ANG, RSPO3, APOA5, PTGES2, SOAT2, OGDH, COMP, CCN2, HS3ST5, APOB, CCDC80, RSPO4, ZNF146, ADAMTS8, AAMP, ACADS,
LRRTM4, HDGF, SERPINA5, CCL7, CXCL13, LIPG, SLIT2, ACOT7, ZNF207, APLP2, MGST1, ACBD3, FGF9, MPO, HLCS, PCOLCE, ITGAM, FGFR1, RSPO2, CCN4, GLRA1, PTGES, VEGFB, REG4, NRP2,
PLA2G5, CCL15, CHST15, GCDH, IMPG2, ECM2, CTSG, HBEGF, FGF1, CFH, CCN6, FGF4, LTBP2, PF4V1, CHRD, APLP1, MSTN, FSTL1, VEGFA, SLIT1, GAL3ST4, SERPINA10, GPX4, ACADL, CD34,
OGDHL, SELL, ADA2, CCN5, HADHB, C6orf15
